# oxymetazoline

Organism: Homo sapiens
Source: Harmonizome dataset Guide to Pharmacology Chemical Ligands of Receptors
Set type: ligand (chemical)
Association: receptor-ligand (chemical) associations by expert curation
Measurement: association by literature curation

Genes (9):
- ADRA1A (adrenoceptor alpha 1A)
- ADRA1B (adrenoceptor alpha 1B)
- ADRA1D (adrenoceptor alpha 1D)
- ADRA2A (adrenoceptor alpha 2A)
- ADRA2B (adrenoceptor alpha 2B)
- ADRA2C (adrenoceptor alpha 2C)
- HTR1B (5-hydroxytryptamine receptor 1B)
- HTR1D (5-hydroxytryptamine receptor 1D)
- HTR2C (5-hydroxytryptamine receptor 2C)

Link: http://www.guidetopharmacology.org/GRAC/LigandDisplayForward?ligandId=124
